Gene set: nuclear periphery (GO:0034399)
Species: Drosophila melanogaster
Database: FlyEnrichr library GO Cellular Component 2018
Set type: genes annotated to a Gene Ontology cellular component

Genes (38):
Ote, Lam, RpS3, Nup154, Saf-B, e(y)2, gcl, Rad60, CG1542, Dis3, Mt2, Arts, APC4, Tnpo, Rrp4, CSN5, CG8219, CG3436, fs(1)Ya, Rrp6, xmas, Ski6, Mgtor, px, Apl,
Su(var)2-10, lqf, Nup153, CSN7, sn, dgrn, Rrp42, Fs(2)Ket, LamC, Blm, Topors, Karybeta3, koi
